Organism: Caenorhabditis elegans
Source: WormCat

Genes (4):
epac-1, F53A10.2, pxf-1, Y34B4A.4

Category: Signaling: small GTPase: Rap
